Organism: Homo sapiens
Source: Harmonizome dataset Pathway Commons Protein-Protein Interactions
Set type: interacting protein
Association: protein-protein associations from low-throughput or high-throughput protein-protein interaction data
Measurement: association by data aggregation

Genes (85):
ERRFI1, LAMC2, AP2B1, LIMK1, TUBA1A, LRP5, SRC, FURIN, HSPA8, LRP2, CSTA, FGFR2, LAMC1, TIMP4, FABP5, LAMB3, F12, HSPA1L, ITGB8, CD44, SLC3A2, HSPA5, AHNAK, RPS4X, ADI1,
CDH1, LAMA3, HSPA2, EGFR, ITGAV, NELL1, ENG, FGFR4, LRP1B, PRKCG, MMP2, RPS18, GOLGB1, CLDN1, GPS1, LRP1, UBC, RRAD, SUSD1, TIMP3, TUFM, DCN, BCAR1, NECTIN1, TGFB1,
GORASP2, MMP16, UBE4B, C1QBP, KISS1, H4C6, SDC1, LAMA5, TIMP2, GRB2, ANO5, LRP4, MMP13, CDH3, LUM, PLLP, NID1, DNAJB11, GGCT, ATP5F1A, CAV1, CCL7, AP2A1, LRP6, LAMB1,
UBASH3B, ACTB, SPOCK1, ACAN, HSPG2, LRP3, HSPA9, SHC1, TGOLN2, SPOCK3

Gene set: MMP14
matrix metallopeptidase 14 (membrane-inserted). Proteins of the matrix metalloproteinase (MMP) family are involved in the breakdown of extracellular matrix in normal physiological processes, such as embryonic development, reproduction, and tissue remodeling, as well as in disease processes, such as arthritis and metastasis. Most MMP's are secreted as inactive proproteins which are activated when cleaved by extracellular proteinases. However, the protein encoded by this gene is a member of the membrane-type MMP (MT-MMP) subfamily; each member of this subfamily contains a potential transmembrane domain suggesting that these proteins are expressed at the cell surface rather than secreted. This protein activates MMP2 protein, and this activity may be involved in tumor invasion. [provided by RefSeq, Jul 2008] (NCBI Entrez Gene Database, 4323)
Link: http://www.ncbi.nlm.nih.gov/gene/4323
